Organism: Canis lupus familiaris
Source: Gene Ontology annotations
Aspect: biological process
Evidence codes: IBA biological aspect of ancestor; IEA electronic annotation

Genes annotated directly (2):
- LOC102156180 (cohesin subunit SA-2-like): involved in, IBA; IEA
- STAG2 (STAG2 cohesin complex component): involved in, IBA; IEA

Genes annotated directly: involved in, IEA (7):
- REC8 (REC8 meiotic recombination protein)
- SMC3 (structural maintenance of chromosomes 3)
- STAG3 (STAG3 cohesin complex component)
- MRE11 (MRE11 homolog, double strand break repair nuclease)
- STAG1 (STAG1 cohesin complex component)
- KIF22 (kinesin family member 22)
- FBXW7 (F-box and WD repeat domain containing 7)

Genes annotated directly: involved in, IEA; IBA (4):
SMC1B, RAD21, RAD21L1, SMC1A

Further genes annotated to more specific terms (23):
- SGO1 (shugoshin 1)
- BUB1B (BUB1 mitotic checkpoint serine/threonine kinase B)
- POGZ (pogo transposable element derived with ZNF domain)
- DDX11 (DEAD/H-box helicase 11)
- SGO2 (shugoshin 2)
- MAU2
- ESCO2
- BUB1 (BUB1 mitotic checkpoint serine/threonine kinase)
- HORMAD1 (HORMA domain containing 1)
- NIPBL (NIPBL cohesin loading factor)
- PPP2R5D (protein phosphatase 2 regulatory subunit B'delta)
- PDS5B (PDS5 cohesin associated factor B)
- HORMAD2 (HORMA domain containing 2)
- NAA50 (N-alpha-acetyltransferase 50, NatE catalytic subunit)
- DSCC1
- PPP2R5C (protein phosphatase 2 regulatory subunit B'gamma)
- HDAC8 (histone deacetylase 8)
- CDCA5 (cell division cycle associated 5)
- ESCO1
- MEIKIN (meiotic kinetochore factor)
- PPP2R1B (protein phosphatase 2 scaffold subunit Abeta)
- PDS5A (PDS5 cohesin associated factor A)
- HASPIN (histone H3 associated protein kinase)

GO term: sister chromatid cohesion
The cell cycle process in which the sister chromatids of a replicated chromosome become tethered to each other.
Identifier: GO:0007062
Synonyms: cohesion-mediated DNA tethering
Parent terms: is a cell cycle process; is a chromosome organization
Child terms with annotated genes: mitotic sister chromatid cohesion (14); establishment of sister chromatid cohesion (4); maintenance of sister chromatid cohesion (2); meiotic sister chromatid cohesion (12); centromeric sister chromatid cohesion (7)
